MECOM (Homo sapiens): relations recorded in curated interaction databases

MECOM interacts with ABCD3 (BioGRID) [PMID 30462309]; ABCF2 (BioGRID) [PMID 30462309]; ACADM (BioGRID) [PMID 30462309]; ACTA1 (BioGRID) [PMID 33961781]; ACTN3 (BioGRID) [PMID 33961781]; ACTR1A (BioGRID) [PMID 30462309]; ACTR2 (BioGRID) [PMID 30462309]; ADNP (BioGRID) [PMID 23858473]; AHCTF1 (BioGRID) [PMID 30462309]; AKAP8 (BioGRID) [PMID 30462309]; AKAP8L (BioGRID) [PMID 30462309]; ALDH1B1 (BioGRID) [PMID 30462309]; ANKRD11 (BioGRID) [PMID 23858473]; AP1M1 (BioGRID) [PMID 30462309]; AP2M1 (BioGRID) [PMID 30462309]; APBB2 (IntAct) [PMID 32814053]; APEX1 (BioGRID) [PMID 28986522]; APP (IntAct/BioGRID) [PMID 8887653, 9045663, 11085987]; APPBP2 (IntAct/BioGRID) [PMID 24981860]; ARHGEF2 (BioGRID) [PMID 30462309]; ARHGEF37 (BioGRID) [PMID 23858473]; ARID1B (BioGRID) [PMID 23858473]; ATP1A1 (BioGRID) [PMID 30462309]; ATP2A1 (BioGRID) [PMID 33961781]; ATP2A2 (BioGRID) [PMID 30462309].
MECOM interacts with ATP5PB (BioGRID) [PMID 30462309]; ATP5PO (BioGRID) [PMID 30462309]; BAG2 (BioGRID) [PMID 30462309]; BAG6 (BioGRID) [PMID 23858473]; BAZ1B (BioGRID) [PMID 30462309]; BRD2 (BioGRID) [PMID 23858473]; CA3 (BioGRID) [PMID 33961781]; CAGE1 (BioGRID) [PMID 23858473]; CALU (BioGRID) [PMID 30462309]; CAVIN1 (BioGRID) [PMID 23858473, 30462309]; CBFB (BioGRID) [PMID 23858473]; CBX3 (BioGRID) [PMID 30462309]; CCDC180 (BioGRID) [PMID 23858473]; CCT2 (BioGRID) [PMID 23858473]; CCT6A (BioGRID) [PMID 23858473, 30462309]; CDC42BPB (BioGRID) [PMID 23858473]; CDC5L (BioGRID) [PMID 30462309]; CDY2A (BioGRID) [PMID 23858473]; CDY2B (BioGRID) [PMID 23858473]; CENPA (BioGRID) [PMID 34079125]; CEP128 (BioGRID) [PMID 23858473]; CHCHD2 (IntAct/BioGRID) [PMID 24981860]; CHD3 (BioGRID) [PMID 28977666]; CHD4 (BioGRID) [PMID 23858473, 30462309]; CHERP (BioGRID) [PMID 23858473].
MECOM interacts with CIAO2B (BioGRID) [PMID 30462309]; CKM (BioGRID) [PMID 33961781]; CLIC3 (IntAct/BioGRID) [PMID 32296183]; CLTC (BioGRID) [PMID 30462309]; COPA (BioGRID) [PMID 30462309]; COPB1 (BioGRID) [PMID 30462309]; COPE (BioGRID) [PMID 30462309]; COPG1 (BioGRID) [PMID 30462309]; COX5A (BioGRID) [PMID 30462309]; CREBBP (BioGRID) [PMID 11568182]; CREM (BioGRID) [PMID 23858473]; CSNK2A1 (BioGRID) [PMID 23858473, 30462309]; CSNK2A2 (BioGRID) [PMID 23858473]; CSNK2B (BioGRID) [PMID 23858473, 30462309]; CTBP1 (BIND/IntAct/BioGRID/HPRD) [PMID 11313276, 11568182, 15897867, 23858473, 26186194, 28514442 and 4 more]; CTBP2 (BioGRID/HPRD) [PMID 9724649, 23858473, 30462309]; CTPS1 (BioGRID) [PMID 30462309]; CYC1 (BioGRID) [PMID 30462309]; CYFIP1 (BioGRID) [PMID 30462309]; DDB1 (BioGRID) [PMID 23858473]; DDX17 (BioGRID) [PMID 30462309]; DDX24 (BioGRID) [PMID 30462309]; DDX27 (BioGRID) [PMID 30462309]; DDX3X (BioGRID) [PMID 30462309]; DDX47 (BioGRID) [PMID 30462309].
MECOM interacts with DDX49 (BioGRID) [PMID 30462309]; DES (BioGRID) [PMID 33961781]; DHX15 (BioGRID) [PMID 30462309]; DKC1 (BioGRID) [PMID 30462309]; DNAJA3 (BioGRID) [PMID 30462309]; DNAJB6 (BioGRID) [PMID 30462309]; DNAJC9 (BioGRID) [PMID 30462309]; DTX2 (BioGRID) [PMID 35198878]; DYNC1H1 (BioGRID) [PMID 23858473]; DYNC1I2 (BioGRID) [PMID 23858473]; DZIP1 (BioGRID) [PMID 23858473]; EHMT2 (BioGRID) [PMID 18619962, 23858473]; EIF3C (BioGRID) [PMID 30462309]; EIF3D (BioGRID) [PMID 30462309]; EIF3E (BioGRID) [PMID 30462309]; EIF3L (BioGRID) [PMID 30462309]; ELAVL1 (BioGRID) [PMID 19322201]; ELK3 (IntAct/BioGRID) [PMID 35140242]; ENAH (BioGRID) [PMID 10358088]; EPB41L3 (BioGRID) [PMID 23858473]; ERMAP (IntAct/BioGRID) [PMID 28514442, 33961781]; FBXW7 (BioGRID) [PMID 33658012]; FEV (IntAct/BioGRID) [PMID 35140242]; FLNC (BioGRID) [PMID 30462309]; FOS (IntAct/DIP) [PMID 22308434].
MECOM interacts with FOSB (IntAct/DIP) [PMID 22308434]; FOSL2 (IntAct/DIP/BioGRID) [PMID 22308434, 23858473]; FOXJ2 (BioGRID) [PMID 25609649]; FTSJ3 (BioGRID) [PMID 30462309]; FXR2 (BioGRID) [PMID 30462309]; GAS7 (BioGRID) [PMID 23858473]; GATA1 (BioGRID) [PMID 23858473]; GATAD2A (BioGRID) [PMID 30462309, 33961781]; GATAD2B (BioGRID) [PMID 23858473, 30462309, 33961781]; GNL2 (BioGRID) [PMID 30462309]; GNL3 (BioGRID) [PMID 30462309]; GOLGA6L1 (BioGRID) [PMID 23858473]; GRWD1 (BioGRID) [PMID 30462309]; GTF2I (BioGRID) [PMID 23858473]; GTF3C2 (BioGRID) [PMID 23858473]; GTPBP4 (BioGRID) [PMID 30462309]; H1-2 (BioGRID) [PMID 30462309]; H3C1 (BioGRID) [PMID 30462309]; H3C10 (BioGRID) [PMID 30462309]; H3C11 (BioGRID) [PMID 30462309]; H3C12 (BioGRID) [PMID 30462309]; H3C13 (BioGRID) [PMID 30462309]; H3C14 (BioGRID) [PMID 30462309]; H3C15 (BioGRID) [PMID 30462309]; H3C2 (BioGRID) [PMID 30462309].
MECOM interacts with H3C3 (BioGRID) [PMID 30462309]; H3C4 (BioGRID) [PMID 30462309]; H3C6 (BioGRID) [PMID 30462309]; H3C7 (BioGRID) [PMID 30462309]; H3C8 (BioGRID) [PMID 30462309]; H4C1 (BioGRID) [PMID 23858473, 30804502]; H4C11 (BioGRID) [PMID 23858473, 30804502]; H4C12 (BioGRID) [PMID 23858473, 30804502]; H4C13 (BioGRID) [PMID 23858473, 30804502]; H4C14 (BioGRID) [PMID 23858473, 30804502]; H4C15 (BioGRID) [PMID 23858473, 30804502]; H4C16 (BioGRID) [PMID 23858473, 30804502]; H4C2 (BioGRID) [PMID 23858473, 30804502]; H4C3 (BioGRID) [PMID 23858473, 30804502]; H4C4 (BioGRID) [PMID 23858473, 30804502]; H4C5 (BioGRID) [PMID 23858473, 30804502]; H4C6 (BioGRID) [PMID 23858473, 30804502]; H4C8 (BioGRID) [PMID 23858473, 30804502]; H4C9 (BioGRID) [PMID 23858473, 30804502]; HADHA (BioGRID) [PMID 23858473, 30462309]; HAX1 (BioGRID) [PMID 30462309]; HCFC1 (BioGRID) [PMID 23858473]; HDAC1 (BioGRID/HPRD) [PMID 11552981, 11568182, 23858473, 30462309, 34709266, 35271311]; HDAC2 (BioGRID) [PMID 23858473, 30462309, 35271311]; HDAC4 (BioGRID/HPRD) [PMID 11568182].
MECOM interacts with HIC1 (BioGRID) [PMID 24907396]; HNRNPAB (BioGRID) [PMID 30462309]; HNRNPF (BioGRID) [PMID 23858473, 30462309]; HNRNPH1 (BioGRID) [PMID 26760575, 30462309]; HNRNPU (BioGRID) [PMID 23858473]; HNRNPUL2 (BioGRID) [PMID 30462309]; HP1BP3 (BioGRID) [PMID 30462309]; HSF2 (BioGRID) [PMID 23858473]; HSF2BP (BioGRID) [PMID 23858473]; HSPB1 (IntAct/BioGRID) [PMID 30462309, 32814053]; IMMT (BioGRID) [PMID 23858473]; IQGAP1 (BioGRID) [PMID 30462309]; IQGAP3 (BioGRID) [PMID 30462309]; JUN (IntAct/DIP/BioGRID) [PMID 22308434, 23858473]; JUNB (IntAct/DIP/BioGRID) [PMID 22308434, 23858473]; KAT2A (BioGRID) [PMID 23858473]; KAT2B (BioGRID/HPRD) [PMID 11568182, 20363750]; KDM1A (BioGRID) [PMID 34709266]; KHDRBS1 (BioGRID) [PMID 30462309]; KIF1B (IntAct) [PMID 32814053]; KLF12 (IntAct/BioGRID) [PMID 35140242]; KLF16 (IntAct/BioGRID) [PMID 35140242]; KLF3 (IntAct/BioGRID) [PMID 35140242]; KLF8 (IntAct/BioGRID) [PMID 35140242]; KNSTRN (BioGRID) [PMID 23858473].
MECOM interacts with KPNA2 (BioGRID) [PMID 30462309]; KPNB1 (BioGRID) [PMID 30462309]; L3MBTL1 (IntAct/BioGRID) [PMID 28514442, 33961781]; LAIR2 (BioGRID) [PMID 33961781]; LBR (BioGRID) [PMID 30462309]; LGALS3BP (BioGRID) [PMID 30462309]; LMNA (BioGRID) [PMID 23858473]; LNX2 (BioGRID) [PMID 23858473]; MACROH2A1 (BioGRID) [PMID 30462309]; MAGED2 (BioGRID) [PMID 30462309]; MAGI3 (BioGRID) [PMID 23858473]; MAP1B (BioGRID) [PMID 30462309]; MAP7D1 (BioGRID) [PMID 30462309]; MATR3 (BioGRID) [PMID 30462309]; MBD3 (BioGRID) [PMID 18500823, 30462309]; MCM7 (BioGRID) [PMID 30462309]; MED23 (IntAct/BioGRID) [PMID 25281560]; MED4 (IntAct) [PMID 21293490]; MRE11 (BioGRID) [PMID 23858473]; MSH2 (BioGRID) [PMID 23858473]; MSH3 (BioGRID) [PMID 23858473]; MSH6 (BioGRID) [PMID 23858473]; MTA1 (BioGRID) [PMID 30462309, 33961781]; MTA2 (BioGRID) [PMID 30462309, 33961781]; MTREX (BioGRID) [PMID 30462309].
MECOM interacts with MYBBP1A (BioGRID) [PMID 30462309]; MYBPC2 (BioGRID) [PMID 33961781]; MYCBP (IntAct/BioGRID) [PMID 24981860]; MYH1 (BioGRID) [PMID 33961781]; MYH2 (BioGRID) [PMID 33961781]; MYH4 (BioGRID) [PMID 33961781]; MYH7 (BioGRID) [PMID 33961781]; MYH8 (BioGRID) [PMID 33961781]; MYL1 (BioGRID) [PMID 33961781]; MYL11 (BioGRID) [PMID 33961781]; MYL3 (BioGRID) [PMID 33961781]; MYO1B (BioGRID) [PMID 30462309]; MYO1C (BioGRID) [PMID 30462309]; NAP1L1 (BioGRID) [PMID 30462309]; NAT10 (BioGRID) [PMID 30462309]; NCAPD2 (BioGRID) [PMID 30462309]; NCAPH (BioGRID) [PMID 30462309]; NDUFA9 (BioGRID) [PMID 30462309]; NEB (BioGRID) [PMID 33961781]; NEDD4L (BioGRID) [PMID 19381069]; NIBAN2 (BioGRID) [PMID 23858473]; NLRP14 (BioGRID) [PMID 26344197]; NMRAL1 (BioGRID) [PMID 23858473]; NOC3L (BioGRID) [PMID 30462309]; NOP56 (BioGRID) [PMID 30462309].
MECOM interacts with NOP58 (BioGRID) [PMID 30462309]; NR5A2 (BIND) [PMID 15897867]; NUP133 (BioGRID) [PMID 23858473, 30462309]; NUP160 (BioGRID) [PMID 23858473, 30462309]; NUP205 (BioGRID) [PMID 23858473, 30462309]; NUP93 (BioGRID) [PMID 23858473, 30462309]; OIP5 (BioGRID) [PMID 23858473]; P4HA1 (BioGRID) [PMID 30462309]; PACSIN2 (BioGRID) [PMID 23858473]; PAF1 (BioGRID) [PMID 30462309]; PARP1 (BioGRID) [PMID 23858473, 35013556]; PCBP2 (BioGRID) [PMID 23858473]; PDHB (BioGRID) [PMID 30462309]; PFKL (BioGRID) [PMID 30462309]; PFKP (BioGRID) [PMID 23858473, 30462309]; PHF21A (BioGRID) [PMID 34709266]; PHF6 (BioGRID) [PMID 30462309]; PHGDH (BioGRID) [PMID 30462309]; PHIP (BioGRID) [PMID 31753913]; PIAS4 (BioGRID) [PMID 23770046]; PIK3R3 (IntAct/BioGRID) [PMID 25814554]; PKM (BioGRID) [PMID 23858473]; PKP1 (BioGRID) [PMID 23858473]; PLEC (BioGRID) [PMID 23858473]; PLRG1 (BioGRID) [PMID 30462309].
MECOM interacts with PLXNB1 (BioGRID) [PMID 23858473]; PNN (BioGRID) [PMID 30462309]; PPP1CA (BioGRID) [PMID 23858473]; PPP1R9A (BioGRID) [PMID 23858473]; PPP1R9B (BioGRID) [PMID 23858473]; PPP2CA (BioGRID) [PMID 30462309]; PPP6R3 (BioGRID) [PMID 30462309]; PRDX1 (BioGRID) [PMID 23858473]; PRKDC (BioGRID) [PMID 23858473, 30462309]; PRMT1 (IntAct/BioGRID) [PMID 23455924]; PRPF19 (BioGRID) [PMID 30462309]; PSIP1 (BioGRID) [PMID 30462309]; PSMC1 (BioGRID) [PMID 30462309]; PSMC2 (BioGRID) [PMID 30462309]; PSMC4 (BioGRID) [PMID 30462309]; PSMC5 (BioGRID) [PMID 30462309]; PSMC6 (BioGRID) [PMID 30462309]; PSMD3 (BioGRID) [PMID 30462309]; PUM3 (BioGRID) [PMID 30462309]; PYGM (BioGRID) [PMID 33961781]; RABGAP1L (IntAct/BioGRID) [PMID 25814554]; RAD50 (BioGRID) [PMID 23858473]; RAN (BioGRID) [PMID 23858473]; RB1CC1 (BioGRID) [PMID 23858473]; RBBP4 (IntAct/BioGRID) [PMID 23858473, 30462309].
MECOM interacts with RBBP7 (BioGRID) [PMID 30462309]; RBFOX2 (BioGRID) [PMID 30462309]; RBM11 (BioGRID) [PMID 23858473]; RBM14 (BioGRID) [PMID 30462309]; RBM15 (BioGRID) [PMID 30462309]; RBM39 (BioGRID) [PMID 30462309]; RCN2 (BioGRID) [PMID 30462309]; RCOR1 (BioGRID) [PMID 34709266]; RFC1 (BioGRID) [PMID 30462309]; RHEB (BioGRID) [PMID 30462309]; RNF11 (IntAct) [PMID 32814053]; RNF31 (BioGRID) [PMID 23858473]; RPL5 (BioGRID) [PMID 30462309]; RPN1 (BioGRID) [PMID 30462309]; RPN2 (BioGRID) [PMID 30462309]; RPS15 (BioGRID) [PMID 30462309]; RPS19 (BioGRID) [PMID 23858473]; RPS26 (BioGRID) [PMID 30462309]; RPS27A (BioGRID) [PMID 30462309]; RPS7 (BioGRID) [PMID 30462309]; RRAS2 (BioGRID) [PMID 23858473]; RRS1 (BioGRID) [PMID 30462309]; RSU1 (BioGRID) [PMID 23858473]; RTRAF (BioGRID) [PMID 30462309]; RUVBL1 (BioGRID) [PMID 23858473].
MECOM interacts with RUVBL2 (BioGRID) [PMID 23858473]; SAMHD1 (BioGRID) [PMID 30462309]; SART1 (BioGRID) [PMID 30462309]; SF3B1 (BioGRID) [PMID 23858473]; SIRT1 (IntAct/BioGRID) [PMID 21555002]; SLC25A11 (BioGRID) [PMID 30462309]; SLC25A13 (BioGRID) [PMID 30462309]; SLC3A2 (BioGRID) [PMID 30462309]; SMAD1 (BioGRID) [PMID 15849193]; SMAD2 (BioGRID) [PMID 15849193]; SMAD3 (BIND/BioGRID/HPRD) [PMID 9665135, 15849193, 15897867, 23858473]; SMAD4 (BioGRID) [PMID 15849193]; SMARCA4 (BioGRID) [PMID 23858473]; SMARCA5 (BioGRID) [PMID 23858473]; SMARCC2 (BioGRID) [PMID 23858473]; SMARCE1 (BioGRID) [PMID 23858473]; SMC1A (BioGRID) [PMID 23858473, 30462309]; SMC2 (BioGRID) [PMID 23858473]; SMC3 (BioGRID) [PMID 23858473]; SMC4 (BioGRID) [PMID 23858473]; SMCHD1 (BioGRID) [PMID 23858473]; SMG7 (BioGRID) [PMID 29395067]; SNRPD1 (BioGRID) [PMID 30462309]; SNX9 (BioGRID) [PMID 23858473]; SON (BioGRID) [PMID 23858473, 30462309].
MECOM interacts with SOX13 (BioGRID) [PMID 23858473]; SOX2 (IntAct/BioGRID) [PMID 23667531]; SOX6 (IntAct/BioGRID) [PMID 35140242]; SPDEF (IntAct/BioGRID) [PMID 26186194, 28514442, 33961781]; SQSTM1 (BioGRID) [PMID 30462309]; SREBF1 (BioGRID) [PMID 23858473]; SRSF1 (BioGRID) [PMID 30462309]; SRSF6 (BioGRID) [PMID 30462309]; SRSF9 (BioGRID) [PMID 30462309]; SSRP1 (BioGRID) [PMID 30462309]; STAG2 (BioGRID) [PMID 23858473]; SUCLG2 (BioGRID) [PMID 30462309]; SUPT16H (BioGRID) [PMID 30462309]; SUV39H1 (BioGRID) [PMID 18619962, 18655152, 23858473]; SYNCRIP (BioGRID) [PMID 30462309]; TBL1XR1 (BioGRID) [PMID 23858473]; TBL3 (BioGRID) [PMID 30462309]; TCP1 (BioGRID) [PMID 30462309]; THOC2 (BioGRID) [PMID 30462309]; TIMM44 (BioGRID) [PMID 30462309]; TIMM50 (BioGRID) [PMID 30462309]; TIPARP (BioGRID) [PMID 35439318]; TJP1 (BioGRID) [PMID 23858473]; TLE5 (BioGRID) [PMID 23858473]; TNIP2 (BioGRID) [PMID 27609421].
MECOM interacts with TNNC2 (BioGRID) [PMID 33961781]; TNNI2 (BioGRID) [PMID 33961781]; TP53 (BioGRID) [PMID 30462309]; TP53BP1 (BioGRID) [PMID 23858473]; TPM2 (BioGRID) [PMID 33961781]; TPR (BioGRID) [PMID 23858473]; TRIM11 (BioGRID) [PMID 23858473]; TRIM26 (BioGRID) [PMID 23858473]; TRIM27 (BioGRID) [PMID 33251042]; TRIM37 (BioGRID) [PMID 32908313]; TRIM58 (BioGRID) [PMID 23858473]; TRPS1 (BioGRID) [PMID 23858473]; TSNAX (BioGRID) [PMID 23858473]; TSPYL1 (BioGRID) [PMID 23858473]; TTN (BioGRID) [PMID 33961781]; TUBA1A (BioGRID) [PMID 30462309]; TUBB6 (BioGRID) [PMID 30462309]; TUFM (BioGRID) [PMID 30462309]; UBAC1 (BioGRID) [PMID 23858473]; UBE2I (BioGRID) [PMID 23770046]; UPF1 (BioGRID) [PMID 23858473]; UQCRH (BioGRID) [PMID 30462309]; USP7 (BioGRID) [PMID 23858473]; UTP4 (BioGRID) [PMID 30462309]; UXT (IntAct) [PMID 17635584].
MECOM interacts with VIRMA (BioGRID) [PMID 29507755]; VPS39 (BioGRID) [PMID 23858473]; WDR74 (BioGRID) [PMID 30462309]; WFS1 (IntAct) [PMID 32814053]; XRCC5 (BioGRID) [PMID 23858473]; XRCC6 (BioGRID) [PMID 23858473]; YBX3 (BioGRID) [PMID 30462309]; YTHDC1 (BioGRID) [PMID 34048709]; YY1 (IntAct/DIP/BioGRID) [PMID 22308434, 23858473]; ZBTB20 (BioGRID) [PMID 33961781]; ZC4H2 (BioGRID) [PMID 23858473]; ZCCHC8 (BioGRID) [PMID 30462309]; ZNF148 (BioGRID) [PMID 23858473]; ZNF281 (BioGRID) [PMID 23858473]; ZNF516 (BioGRID) [PMID 23858473].